Organism: Homo sapiens
Source: miEAA, GO Annotations indirect mature

microRNAs (57):
hsa-miR-520f-3p, hsa-miR-4525, hsa-miR-331-3p, hsa-miR-204-5p, hsa-miR-5006-3p, hsa-miR-3665, hsa-miR-8082, hsa-let-7a-5p, hsa-miR-302c-3p, hsa-miR-6890-3p, hsa-miR-6785-5p, hsa-miR-5698, hsa-miR-1268a, hsa-miR-5571-5p, hsa-miR-4301, hsa-miR-6721-5p, hsa-miR-185-5p, hsa-miR-1275, hsa-miR-4728-5p, hsa-miR-1-3p, hsa-miR-149-3p, hsa-miR-4447, hsa-miR-483-3p, hsa-miR-4753-3p, hsa-miR-2116-3p,
hsa-miR-5010-5p, hsa-miR-7111-5p, hsa-miR-211-5p, hsa-miR-1251-3p, hsa-miR-4723-5p, hsa-miR-505-5p, hsa-miR-625-5p, hsa-miR-623, hsa-miR-7-5p, hsa-miR-4704-5p, hsa-miR-6883-5p, hsa-miR-186-5p, hsa-miR-4688, hsa-miR-16-5p, hsa-miR-6749-3p, hsa-miR-92a-2-5p, hsa-miR-4472, hsa-miR-4736, hsa-miR-30c-5p, hsa-miR-6825-5p, hsa-miR-484, hsa-miR-4665-5p, hsa-miR-4755-5p, hsa-miR-5088-3p, hsa-miR-6743-5p,
hsa-miR-219a-5p, hsa-miR-4534, hsa-miR-3156-3p, hsa-miR-486-3p, hsa-miR-532-3p, hsa-miR-6870-5p, hsa-miR-6809-3p

microRNA set: calcium- and calmodulin-dependent protein kinase complex (GO:0005954)
